# epidermis morphogenesis (GO:0048730)

Organism: Caenorhabditis elegans
Source: WormEnrichr library GO Biological Process GeneRIF
Set type: genes linked to the term through PubMed papers that mention both

Genes (63):
- lin-44 (Abnormal cell lineage protein 44)
- pxn-2 (Peroxidasin homolog pxn-2)
- lin-22 (Helix-loop-helix protein lin-22)
- efn-4 (Ephrin-4)
- noca-1 (Non-centrosomal microtubule array protein 1)
- tbg-1 (Tubulin gamma chain)
- soap-1 (HEAT repeat-containing protein 5B)
- lin-2 (Protein lin-2)
- aptf-4 (Transcription factor aptf-4)
- toca-2 (Transducer of Cdc42-dependent actin assembly protein 2 homolog)
- par-3 (PDZ domain-containing protein;Partitioning defective protein 3)
- act-1 (Actin-1)
- sid-3 (Tyrosine-protein kinase sid-3)
- suro-1 (Putative carboxypeptidase suro-1)
- let-7 (ncRNA)
- let-502 (Rho-associated protein kinase let-502)
- pha-1 (F-box domain-containing protein;FTH domain-containing protein)
- aptf-2 (Transcription factor aptf-2)
- sax-7 (Fibronectin type-III domain-containing protein;Neuroglian)
- paf-2 (Platelet-activating factor acetylhydrolase homolog 2)
- plx-2 (Plexin-2)
- eif-2alpha (Eukaryotic translation initiation factor 2 subunit 1)
- zeel-1 (TIR domain-containing protein)
- catp-1 (Cation-transporting P-type ATPase N-terminal domain-containing protein)
- lin-41 (Protein lin-41)
- vab-1 (Ephrin receptor 1)
- unc-94 (Tropomodulin)
- ced-10 (Ras-related protein ced-10)
- sax-3 (Protein sax-3)
- crml-1 (CARMIL pleckstrin homology domain-containing protein)
- ten-1 (EGF-like domain-containing protein;Teneurin-1;Tox-GHH domain-containing protein)
- egl-15 (Myoblast growth factor receptor egl-15;receptor protein-tyrosine kinase)
- par-6 (Partitioning defective protein 6)
- frk-1 (Fer-related kinase 1)
- ceh-16 (Homeobox protein engrailed-like ceh-16)
- unc-73 (CRAL-TRIO domain-containing protein;DH domain-containing protein;Rho guanine nucleotide exchange factor 26;Triple functional domain protein)
- cdc-42 (Cell division control protein 42 homolog)
- unc-34 (VASP tetramerization domain-containing protein;VASP_tetra domain-containing protein;WH1 domain-containing protein)
- mab-20 (Semaphorin-2A)
- ani-1 (Anillin-like protein 1)
- mig-2 (Ras-related C3 botulinum toxin substrate 1;Signal recognition particle protein)
- wve-1 (WH2 domain-containing protein;Wiskott-Aldrich syndrome protein family member)
- magi-1 (Guanylate kinase;Membrane-associated guanylate kinase, WW and PDZ domain-containing protein 2;PDZ domain-containing protein)
- zen-4 (Kinesin-like protein)
- rga-2 (Rho GTPase-activating protein 20)
- eff-1 (Protein kinase domain-containing protein)
- pat-12 (Protein pat-12)
- rhgf-2 (DH domain-containing protein)
- pps-1 (Sulfate adenylyltransferase)
- dapk-1 (Death-associated protein kinase dapk-1;non-specific serine/threonine protein kinase)
- ptrn-1 (Patronin (microtubule-binding protein) homolog)
- dyn-1 (Dynamin)
- vab-10 (Calponin-homology (CH) domain-containing protein;GAR domain-containing protein;Microtubule-actin cross-linking factor 1;Nesprin-1;Spectrin beta chain)
- pax-3 (Paired box protein 3 homolog)
- lin-42 (PAS domain-containing protein;Period protein homolog lin-42)
- rab-5 (small monomeric GTPase)
- hmp-1 (Alpha-catenin-like protein hmp-1;Vinculin)
- toca-1 (Transducer of Cdc42-dependent actin assembly protein 1 homolog)
- mlt-10 (Molting protein mlt-10)
- mab-5 (Homeobox protein mab-5)
- vab-23 (C4H2-type domain-containing protein)
- trd-1 (Tetratricopeptide repeat-containing protein trd-1)
- spon-1 (Spondin-1)
